Phenotype: spermatheca
Species: Drosophila melanogaster
Database: FlyBase phenotype annotations (phenotypic class, or the anatomical structure affected)
Description: Mushroom-shaped organ consisting of a capsule surrounded by secretory cells, connected to the dorsal side of the uterus by a slender duct, which protrudes into the capsule to form an introvert (Heifetz and Rivlin, 2010; Mayhew and Merritt, 2013; McQueen et al., 2022). The capsule is lined by a sclerotized cuticular intima (Mayhew and Merritt, 2013), which is produced by the secretory cells (Miller, 1950; McQueen et al., 2022). Each secretory cell wraps around a specialized cuticle-like structure called an end-apparatus, which is connected to the intima by a duct (Mayhew and Merritt, 2013). Sperm is stored in this organ after mating; it stores fewer sperm that the seminal recepticle, but retains them for a longer period of time (Heifetz and Rivlin, 2010; McQueen et al., 2022). There are two spermathecae per female (Heifetz and Rivlin, 2010; Mayhew and Merritt, 2013; McQueen et al., 2022).
Identifier: FBbt:00004921
Synonyms: spermathecum
Parent terms: is a epithelial tube; is a female reproductive gland; is a sperm storage organ
Child terms with annotated genes: spermathecal duct (2)

Genes whose perturbation gives this phenotype (9):
- en (engrailed): en<spt> (heat sensitive) PMID:7789766; en<spt>; en<NK14> (increased number) PMID:35264511
- gcm (glial cells missing): gcm<rA87.P> PMID:27886257; gcm<34> (somatic clone) PMID:27886257
- Hr39 (Hormone receptor-like in 39): Hr39<07154> PMID:18077584; Hr39<neo8>; Hr39<k13215>; 9 more
- lz (lozenge): lz<1> PMID:13478080; lz<36> PMID:13478080; lz<gM> PMID:13478080; 17 more
- mi (minus): mi<89381>
- PDZ-GEF (PDZ domain-containing guanine nucleotide exchange factor): PDZ-GEF<3> (increased number) PMID:16573734
- Pka-C1 (Protein kinase, cAMP-dependent, catalytic subunit 1): Pka-C1<B3> PMID:9006081
- sp3 (spermathreecae): sp3<1471> (increased number) PMID:33256600; sp3<MI01858> (increased number) PMID:33256600; sp3<MB05039> (increased number) PMID:33256600
- su(lz[34]) (suppressor of lozenge-34): su(lz<34>)<1>

Further genes annotated to more specific terms (1):
- dac (dachshund)
